Organism: Rattus norvegicus
Source: Gene Ontology annotations
Aspect: molecular function
Evidence codes: IBA biological aspect of ancestor; IEA electronic annotation; ISO sequence orthology; TAS traceable author statement

Genes annotated directly (1):
- Tpo: enables, TAS PMID:15917231; IEA; IBA; ISO

GO term: iodide peroxidase activity
Catalysis of the reactions: (1) 2 iodide + H2O2 + 2 H+ = diiodine + 2 H2O; (2) [thyroglobulin]-L-tyrosine + iodide + H2O2 + H+ = [thyroglobulin]-3-iodo-L-tyrosine + 2 H2O; (3) [thyroglobulin]-3-iodo-L-tyrosine + iodide + H2O2 + H+ = [thyroglobulin]-3,5-diiodo-L-tyrosine + 2 H2O; (4) 2 [thyroglobulin]-3,5-diiodo-L-tyrosine + H2O2 = [thyroglobulin]-L-thyroxine + [thyroglobulin]-dehydroalanine + 2 H2O; (5) [thyroglobulin]-3-iodo-L-tyrosine + [thyroglobulin]-3,5-diiodo-L-tyrosine + H2O2 = [thyroglobulin]-3,3',5-triiodo-L-thyronine + [thyroglobulin]-dehydroalanine + 2 H2O.
Identifier: GO:0004447
Parent terms: is a haloperoxidase activity
